Organism: Homo sapiens
Source: ChEA3 tissue library, skin
Content: genes co-expressed with the factor in samples of this tissue

Co-expressed genes (300):
RP11-462B18.3, RP11-456A14.1, CTB-2L9.1, GS1-259H13.7, NUDT19P5, MTND2P2, CIMIP6, HDAC1P1, FAM184A, RP11-478C6.2, RP11-390K5.1, PCMTD1, PANK1, MAP4K5, MBTD1, PDCD4, VPS36, HIPK1, KMT2E, NFIA, COX18, GATM, RP11-14I17.1, SLC44A1, INSYN2A,
ALG13, AADACL2, ZNF273, BCL11B, CH17-164J11.1, SMARCA2, NEBL, YPEL2, ZC2HC1A, L3MBTL4, N4BP2L1, NAB1, CLCN3, MYLIP, OTUD7A, GLCCI1, USP6, MAF, PHYHIPL, FAM135A, NMNAT3, TRA2A, P2RY1, ZNF711, TTC4P1,
GOLGA8N, FBXW7, PPP4R3A, RMND5A, SHLD2P1, CCDC152, CCDC7, GIPC2, ARFGEF1, PLEKHA1, CLDN8, AXIN2, YTHDC1, ARGLU1, GTF2IP1, ID4, CDC37L1, BTC, MAP3K1, OTUD1, BCL11A, PUM2, CLINT1, PGRMC2, TNFRSF19,
MPP7, ANKRD46, PEX13, MBIP, CLEC2A, LRRC1, HIGD1AP12, TPRG1, RP11-312B8.2, SIAH1, PCMTD2, AADAC, RAB14, KIF21A, REEP1, SH3BP2, DLG2, RABL2A, RNF149, ABI1, TMPRSS11GP, F8, LRRC8B, RAB1A, NPY1R,
FBXO3, P2RY14, CLPX, IQANK1, CD1A, H3-3A, HAL, KCNJ2, NDUFA5, AFTPH, RP11-569G9.7, AUTS2, RTN1, CA13, NAP1L2, BRWD3, ZFP14, GLB1L3, RP11-35D5.4, PPM1B, MYO6, PPP1R2, TET3, IL33, CH507-9B2.9,
PGAP1, GRHL2, CD1E, KLRF2, UVSSA, RP11-166O4.4, NFIB, ZC3H6, CILK1, RP11-347H15.2, CPEB2, FAM204A, CDX4, CYP4X1, KRTAP4-1, ZC3H11A, ARAP2, STX19, SH3D19, GAN, ARID1B, TMEM168, TMEM65, ARHGEF35, HEY2,
GRIP1, SLC19A2, LY75, HNRNPH1, REST, CDC42SE2, EVI5, AK3P2, GCFC2, LEPR, CNTD1, ACBD5, EIF4E3, KLF8, LRIT2, ATAD2B, ZRANB2, AFF1, KLF5, RP11-504P24.3, NEXMIF, HOOK1, RAB6A, FSHR, GCH1,
CARF, SEC16B, SLC15A1, RETREG1, ITM2B, CYP39A1, PCDHB4, MAFB, CD9, MEAF6, MRFAP1L1, SMIM14, AC025335.1, KLF11, ARHGAP12, PPM1L, PCF11, LMBRD1, NACA4P, ETV3, ZBTB43, MYB, RAB2B, ZNF72BP, KDM2B,
EPS15, CPEB3, NCOA2, TANC1, ZFAND6, RERGL, LONRF1, TSPAN13, MAPRE1P3, IRF2BP2, SPAG16, CLEC5A, FGFR2, RP3-514P16.1, PJA2, TFAP2C, JMY, RAB11A, ITM2A, GPBP1L1, ANGPTL5, PLEKHF2, FAM153A, ENDOU, KRT77,
UBE4B, AL928654.7, FAM76B, GLTP, TMEM106B, HECA, WNT16, OR7E28P, PRRC1, SHTN1, BTBD16, FAM13C, OCLN, AHSA2P, GSTA3, CTD-2287O16.1, CTDSPL2, NHLRC2, PCDHB14, RP11-712C19.1, XK, RP3-391O22.1, TP53INP1, PIK3C2B, ZNF677,
OARD1, CLDND1, NADK2, IKZF5, RPL23, CNTNAP3B, TAPT1, EGR3, RCOR3, MAT2B, C11orf71, RWDD3, ATF7IP2, FOXQ1, RAPGEF2, RAB3D, MRTFB, SMPDL3A, CTD-2290C23.1, UNC5CL, PARD6B, SLC16A10, POLI, SLC28A3, HSF2,
H3-3B, CUL4A, POLR2M, BCL6, MSH5-SAPCD1, MKRN1, USP32P1, TTC32, YTHDC2, PREPL, DAPL1, ANKRD62P1, GTF2A1, LRIG2, NHLH2, ZNF302, SPATA6, RPSAP21, ARL5A, HIPK3, C5orf15, ACADL, HOMER2, WIF1, RABGAP1L

Transcription factor: SATB1 (SATB homeobox 1)
